Transcription factor: ZNF550 (zinc finger protein 550)
Species: Homo sapiens
Database: DoRothEA, low-confidence levels D and E
Confidence scale: A (highest, curated) to E (lowest, predicted from motifs or co-expression)

Confidence E, positive mode of regulation (105):
ATM, BET1, BIRC2, C12orf76, CEPT1, CNEP1R1, DDX55, E2F5, EDRF1, ELK4, HAUS3, HINFP, JRKL, KHDC4, KLHL28, MIS12, MLH3, MPHOSPH9, MSL2, NOL8, NPAT, NSD3, NVL, OTUD4, POLG2,
PROX2, PRR3, PTCD3, RANBP6, RBAK, RBM12B, RBM26, RBM48, REV1, SIKE1, SMAD5, SMG1, SMG7, SNRNP48, SP110, SPIN3, STK4, SUPT20H, TAF1A, TBCCD1, THUMPD2, TIGD7, TMEM161B, TMEM42, TOGARAM1,
TRIM52, TRMT13, TSLIG2, UHRF2, WDR5B, YTHDC1, ZBED8L, ZBTB1, ZC3H11A, ZC3H8, ZFP62, ZNF12, ZNF132, ZNF17, ZNF182, ZNF202, ZNF211, ZNF227, ZNF230, ZNF234, ZNF24, ZNF253, ZNF256, ZNF260, ZNF264,
ZNF28, ZNF320, ZNF354B, ZNF383, ZNF397, ZNF417, ZNF419, ZNF510, ZNF525, ZNF543, ZNF548, ZNF549, ZNF567, ZNF585A, ZNF586, ZNF594, ZNF615, ZNF616, ZNF623, ZNF766, ZNF773, ZNF776, ZNF785, ZNF799, ZNF816,
ZNF836, ZNF84, ZNF875, ZNF879, ZNF91
